Organism: Homo sapiens
Source: KEA3, PhosphoNetworks.rawKSI library
Content: substrates found on protein microarrays (PhosphoNetworks)

Substrates (57):
ACTL6B AGFG2 ANKS1A BARX1 BFAR CD99L2 CDC25A CDKL3 CKM CLASRP CSRP3 DGCR8 DNASE1L3 EIF4B EXOSC7 EZH1 FAM110D FIP1L1 GTF3C2 HAGH HCLS1 HIRIP3 HLCS LIG1 MAGEB6
MLX MRE11 MYF6 NDUFB4 NEUROD1 NOC2L PHAX PINX1 PLCD4 PPP1R13L PPP2R5D PRKCD RAG2 RBM17 RSBN1 SFMBT1 SNRNP70 SRSF1 SSBP4 TBC1D10B TERF2IP TOE1 TOX TRMT1 TSC22D4
UQCRC2 XRCC5 ZHX1 ZNF223 ZNF398 ZNF610 ZRSR2P1

Kinase: CLK3 (CDC like kinase 3)
